Insulin-mediated glucose transport
Rattus norvegicus, NCI-Nature Pathway Interaction Database, Enrichment Map gene sets

Note: members projected from human orthologs

Genes (24):
Lnpep, Vamp2, Insr, Ppp1cc, Ywhaz, Prkci, Ywhab, Akt1, Sfn, Trip10, Asip, Ywhah, Ywhag, Slc2a4, Akt2, Prkcz, Gsk3b, Rhoq, Ywhae, Stxbp4, Ppp1r3a, Stx4, Ins2, Gys1
